Phenotype: abdominal 8 ventral denticle belt
Species: Drosophila melanogaster
Database: FlyBase phenotype annotations (phenotypic class, or the anatomical structure affected)
Description: Ventral denticle belt of larval abdominal segment 8.
Identifier: FBbt:00002941
Parent terms: is a abdominal ventral denticle belt; part of larval abdominal segment 8

Genes whose perturbation gives this phenotype (29):
- Abd-B (Abdominal B): Abd-B<iab8-rv10> PMID:3678820; Abd-B<S1> PMID:3929021; Abd-B<iab8-Plac159Δ> PMID:7828822; 4 more
- Cdk4 (Cyclin-dependent kinase 4): Cdk4<3> (germline clone, rescuable maternal effect) PMID:12586062
- D (Dichaete): D<96> PMID:8951062; D<87> PMID:8951062
- dsh (dishevelled): dsh<3> PMID:8288125
- en (engrailed): en<57> PMID:8287799; en<58> PMID:8287799
- ftz (fushi tarazu): ftz<hs.PS> PMID:4079981; ftz<Δ151-209.αTub84B> PMID:14654217
- gsb (gooseberry): gsb<hs.PBH> (embryonic stage) PMID:7906390
- gsb-n (gooseberry-neuro): gsb-n<hs.P> (embryonic stage) PMID:7906390
- gt (giant): gt<YA82> PMID:9729485
- Gug (Grunge): Gug<3L-22-3> (germline clone, maternal effect)
- hb (hunchback): hb<12> (embryonic stage)
- hh (hedgehog): hh<11> PMID:8287799; hh<8> PMID:8287799; hh<3> PMID:8287799
- hop (hopscotch): hop<2> PMID:9784499
- hry (hairy): hry<unspecified>; hry<VP16.1-268.hs> PMID:9003784
- Ino80 (INO80 complex subunit): Ino80<Δ4> PMID:20545766
- l(3)88EFh: l(3)88EFh<2> PMID:11901121; l(3)88EFh<1> PMID:11901121
- nkd (naked cuticle): nkd<2> PMID:8287799
- oc (ocelliless): oc<otd-YH13>
- prd (paired): prd<hs.PL> (embryonic stage) PMID:7906390
- ptc (patched): ptc<8> PMID:8287799; ptc<8> PMID:1653907; ptc<9> PMID:1653907; 2 more
- slp1 (sloppy paired 1): slp1<hs.PC> (embryonic stage) PMID:8022780
- slp2 (sloppy paired 2): slp2<hs.PC> (embryonic stage) PMID:8022780
- smo (smoothened): smo<unspecified>
- Stat92E (Signal-transducer and activator of transcription protein at 92E): Stat92E<06346> PMID:9784499
- tor (torso): tor<rv66> (maternal effect) PMID:20008569
- trk (trunk): trk<1> PMID:19965758
- tsl (torso-like): tsl<7> PMID:9510028
- vah: vah<1>
- wg (wingless): wg<l-17> PMID:8287799; wg<l-8> PMID:8287799; wg<l-17> PMID:8288125
